Organism: Canis lupus familiaris
Source: Gene Ontology annotations
Aspect: biological process
Evidence codes: IEA electronic annotation

Genes annotated directly: involved in, IEA (7):
- IKBKE (inhibitor of nuclear factor kappa B kinase subunit epsilon)
- ISG15 (ISG15 ubiquitin like modifier)
- SETD2 (SET domain containing 2, histone lysine methyltransferase)
- SHFL (shiftless antiviral inhibitor of ribosomal frameshifting)
- SHMT2 (serine hydroxymethyltransferase 2)
- SMPD1 (sphingomyelin phosphodiesterase 1)
- SP100 (SP100 nuclear antigen)

Further genes annotated to more specific terms (34):
A0A8I3NJ60, A0A8I3QW15, A0A8I3S6W3, A0A8I3S711, A0A8I3SC01, IFNA5, IFNAR1, IFNAR2, IRAK1, IRF3, JAK1, LOC100683045, LOC100683567, LOC100686162, LOC119864110, LOC119864112, LOC119864113, LOC119864114, LOC119876809, LOC475935, LOC477518, LOC483396, LOC606890, LOC611406, MYD88,
O97945, OAS1, OAS2, OAS3, P81255, SIN3A, STAT1, STAT2, TRIM65

GO term: response to type I interferon
Any process that results in a change in state or activity of a cell or an organism (in terms of movement, secretion, enzyme production, gene expression, etc.) as a result of a type I interferon stimulus. Type I interferons include the interferon-alpha, beta, delta, episilon, zeta, kappa, tau, and omega gene families.
Identifier: GO:0034340
Synonyms: response to type I IFN
Parent terms: is a response to cytokine; part of innate immune response
Child terms with annotated genes: cellular response to type I interferon (34)
